PID_CD8_TCR_DOWNSTREAM_PATHWAY
Rattus norvegicus, MSigDB C2, Enrichment Map gene sets

Note: members projected from human orthologs

Genes (48):
Eomes, Ifnar1, Raf1, Ppp3ca, Fos, Elk1, Prkca, Cd247, Ifng, Ptpn7, Cd8b, Kras, B2m, Ppp3cb, Egr4, Map2k1, Prkcb, Il2, Nfatc3, Prkce, Tnfrsf9, Cd3d, Cd3e, Egr1, Nfatc2,
Nras, Cd3g, Tnf, Mapk1, Prf1, Map2k2, Prkcq, Tnfrsf4, Fosl1, Ppp3r1, Il2rg, Cd8a, Il2ra, Hras, Mapk3, Faslg, Mapk8, Braf, Ifna1l1, Jun, Mapk9, Junb, Stat4
